septin filament array
Saccharomyces cerevisiae S288C, Gene Ontology annotations

Arrays of septin filaments, or bars, found in a series of filamentous structures. Such structures have been observed in the prospore membrane during spore formation in S. cerevisiae and in the chlamydospore membrane during chlamydospore formation in C. albicans.

Identifier: GO:0032160
Parent terms: is a septin cytoskeleton; part of cytoskeleton
Child terms with annotated genes: prospore septin filament array (1)
Aspect: cellular component
Evidence codes: IDA direct assay

Genes annotated directly (4):
- CDC11 (septin CDC11): located in, IDA PMID:15282341
- CDC12 (septin CDC12): located in, IDA PMID:15282341
- CDC3 (septin CDC3): located in, IDA PMID:15282341
- CDC10 (septin CDC10): located in, IDA PMID:15282341

Further genes annotated to more specific terms (1):
- PKC1 (protein kinase C)
